Organism: Mus musculus
Source: MSigDB 2026.2.Mm, Mammalian Phenotype Ontology

Members (19):
Cdc25a, Dido1, Cep250, Lats1, Cobl, Brca1, Btrc, Cdk5rap2, Pibf1, Klf14, Gadd45a, Cep135, Chordc1, Tmem67, 2700049A03Rik, Cep152, Map9, Cpap, Lats2

Gene list: MP_ABNORMAL_CENTROSOME_MORPHOLOGY
any structural anomaly of the non-membrane-bound organelle comprised of a core structure (in most organisms, a pair of centrioles) and peripheral material from which a microtubule-based structure, such as a spindle apparatus, is organized; centrosomes occur close to the nucleus during interphase in many eukaryotic cells, though in animal cells it changes continually during the cell-division cycle
Exact source: MP:0030943
